regulation of modification of synapse structure, modulating synaptic transmission
Mus musculus, Gene Ontology annotations

Any process that regulates the modification of synaptic structure and as a result regulates synaptic transmission.

Identifier: GO:0098987
Parent terms: is a modulation of chemical synaptic transmission; is a regulation of modification of synaptic structure
Aspect: biological process
Evidence codes: IDA direct assay; IMP mutant phenotype

Genes annotated directly (2):
- Zdhhc17 (zinc finger, DHHC domain containing 17): involved in, IDA (occurs in glutamatergic synapse; occurs in striatum) PMID:24277827; IDA (occurs in perforant pathway to dendrate granule cell synapse) PMID:24277827; IMP (occurs in glutamatergic synapse; occurs in striatum) PMID:24277827; IMP (occurs in perforant pathway to dendrate granule cell synapse) PMID:24277827
- Kif5b (kinesin family member 5B): involved in, IDA PMID:31961321; IMP PMID:31961321
